# trans-Golgi network transport vesicle

Organism: Mus musculus
Source: Gene Ontology annotations
Aspect: cellular component
Evidence codes: IBA biological aspect of ancestor; IDA direct assay; IEA electronic annotation; ISO sequence orthology; ISS sequence or structural similarity

A vesicle that mediates transport between the trans-Golgi network and other parts of the cell.

Genes annotated directly (16):
- Atp7a (ATPase, copper transporting, alpha polypeptide): located in, ISS; IEA; ISO
- Clrn1 (clarin 1): located in, IDA (part of auditory hair cell) PMID:19539019
- Furin (furin, paired basic amino acid cleaving enzyme): located in, IEA; ISO PMID:15078902
- Gopc (golgi associated PDZ and coiled-coil motif containing): is active in, IBA | located in, ISS; IEA; ISO
- Igf2r (insulin-like growth factor 2 receptor): located in, IEA; ISO PMID:15078902
- Lyz1 (lysozyme 1): located in, ISO
- Lyz2 (lysozyme 2): located in, ISO
- Rab14 (RAB14, member RAS oncogene family): located in, ISO
- Rab27b (RAB27B, member RAS oncogene family): located in, IEA; ISO
- Rab8a (RAB8A, member RAS oncogene family): is active in, IBA | located in, IDA (part of fibroblast) PMID:17765678
- Slc2a4 (solute carrier family 2 (facilitated glucose transporter), member 4): located in, IDA PMID:17003038
- Sort1 (sortilin 1): located in, IDA PMID:15078902; IDA (part of adipocyte) PMID:15992544
- Spg21 (SPG21, maspardin): is active in, IBA | located in, ISS; IEA; ISO
- Steap2 (six transmembrane epithelial antigen of prostate 2): located in, ISS; IEA; ISO
- Tgoln2 (trans-golgi network protein 2): is active in, IBA | located in, IDA PMID:12388596; IDA PMID:15078902
- Tmed10 (transmembrane p24 trafficking protein 10): located in, ISS

Genes annotated directly: is active in, IBA (4):
- Rab12 (RAB12, member RAS oncogene family)
- Rab13 (RAB13, member RAS oncogene family)
- Rab8b (RAB8B, member RAS oncogene family)
- Tgoln1 (trans-golgi network protein)

Further genes annotated to more specific terms (20):
Ap1m1, Ap1g2, Nrgn, Clba1, Ap1g1, Slc18a3, Clta, Synrg, Aftph, Oca2, Cltc, Ap1m2, Rassf9, Ap4b1, Ap1b1, Ap1s1, Ap2b1, Cltb, Ap1s3, Ap1s2

Identifier: GO:0030140
Synonyms: TGN transport vesicle; trans-Golgi network constitutive secretory pathway transport vesicle
Parent terms: is a Golgi-associated vesicle; is a transport vesicle; is a clathrin-coated vesicle
Child terms with annotated genes: trans-Golgi network transport vesicle membrane (21)
